Stem cell, Thymus
Homo sapiens, CellMarker 2.0

Cell Ontology: CL:0000034
Papers: Integrated scRNA-Seq Identifies Human Postnatal Thymus Seeding Progenitors and Regulatory Dynamics of Differentiating Immature Thymocytes. Immunity 2020 (PMID 32304633)
Tissue: Thymus
Condition: normal

Marker genes (1):
- CD34 (CD34 molecule): experiment (PMID 32304633)
